SNHG6-003
Homo sapiens, LncTarD

Positively regulated targets (1):
- MAP3K7 (mitogen-activated protein kinase kinase kinase 7): Hepatocellular carcinoma, ceRNA(miR-26a;miR-26b), chemoresistance(+);cell proliferation(+); PMID 27530352
